positive regulation of systemic arterial blood pressure
Rattus norvegicus, Gene Ontology annotations

The process that increases the force with which blood travels through the systemic arterial circulatory system.

Identifier: GO:0003084
Parent terms: is a positive regulation of blood pressure; part of regulation of systemic arterial blood pressure
Child terms with annotated genes: baroreceptor response to decreased systemic arterial blood pressure (2); angiotensin-mediated vasoconstriction involved in regulation of systemic arterial blood pressure (3); vasoconstriction of artery involved in ischemic response to lowering of systemic arterial blood pressure (1); regulation of blood volume by renal aldosterone (3); negative regulation of renal output by angiotensin (1)
Aspect: biological process
Evidence codes: IBA biological aspect of ancestor; IDA direct assay; IEA electronic annotation; IMP mutant phenotype; ISO sequence orthology

Genes annotated directly (15):
- Adora1 (adenosine A1 receptor): involved in, IMP PMID:8998253
- Nr2f2 (nuclear receptor subfamily 2, group F, member 2): involved in, IMP PMID:25687237
- Adra1a (adrenoceptor alpha 1A): involved in, IMP PMID:22040923
- Ace3 (angiotensin I converting enzyme (peptidyl-dipeptidase A) 3): involved in, IBA; IEA
- Wnk1 (WNK lysine deficient protein kinase 1): acts upstream of or within, ISO
- Eng (endoglin): involved in, ISO
- Avpr2 (arginine vasopressin receptor 2): involved in, IMP PMID:18957383
- Avp (arginine vasopressin): involved in, IDA PMID:18957383; IBA
- Rarres2 (retinoic acid receptor responder 2): involved in, IMP PMID:31588871
- Nmu (neuromedin U): involved in, IDA PMID:11853869
- Avpr1a (arginine vasopressin receptor 1A): involved in, IMP PMID:17350115; IMP PMID:18957383
- Ace (angiotensin I converting enzyme): acts upstream of or within, ISO | involved in, IMP PMID:10506486; IBA; IEA
- Camk2n1 (calcium/calmodulin-dependent protein kinase II inhibitor 1): involved in, IMP PMID:31327268
- Ptpn1 (protein tyrosine phosphatase, non-receptor type 1): involved in, IMP PMID:22569287
- Adrb1 (adrenoceptor beta 1): involved in, IMP PMID:18931026

Further genes annotated to more specific terms (10):
- Chrna7 (cholinergic receptor nicotinic alpha 7 subunit)
- Adra1b (adrenoceptor alpha 1B)
- Nr3c2 (nuclear receptor subfamily 3, group C, member 2)
- Rhoa (ras homolog family member A)
- Hsd11b2 (hydroxysteroid 11-beta dehydrogenase 2)
- G6pd (glucose-6-phosphate dehydrogenase)
- Cyba (cytochrome b-245 alpha chain)
- Cyp11b3 (cytochrome P450, family 11, subfamily b, polypeptide 3)
- Manf (mesencephalic astrocyte-derived neurotrophic factor)
- Agt (angiotensinogen)
